Organism: Mus musculus
Source: miEAA, TransmiR Transcription factors precursor

microRNAs (210):
mmu-mir-3058, mmu-mir-7021, mmu-mir-7227, mmu-mir-6911, mmu-mir-5113, mmu-mir-9-1, mmu-mir-17, mmu-mir-12197, mmu-mir-19b-1, mmu-mir-671, mmu-mir-107, mmu-mir-1968, mmu-mir-140, mmu-mir-12200, mmu-mir-7651, mmu-mir-6409, mmu-mir-7020, mmu-mir-1966, mmu-mir-7672, mmu-mir-3535, mmu-mir-6347, mmu-mir-6397, mmu-mir-7077, mmu-mir-5621, mmu-mir-1947,
mmu-mir-6961, mmu-mir-1668, mmu-mir-6958, mmu-mir-18a, mmu-mir-101a, mmu-mir-6912, mmu-mir-7011, mmu-mir-7037, mmu-mir-6897, mmu-mir-6369, mmu-mir-3108, mmu-mir-6924, mmu-mir-7074, mmu-mir-5129, mmu-mir-5710, mmu-mir-6907, mmu-mir-6980, mmu-mir-5619, mmu-mir-7667, mmu-mir-7119, mmu-mir-6939, mmu-mir-6965, mmu-mir-804, mmu-mir-3098, mmu-mir-6917,
mmu-mir-7665, mmu-mir-5100, mmu-mir-1950, mmu-mir-7088, mmu-mir-1892, mmu-mir-7069, mmu-mir-5618, mmu-mir-6481, mmu-mir-1955, mmu-mir-6998, mmu-mir-693, mmu-mir-6415, mmu-mir-101b, mmu-mir-7080, mmu-mir-8119, mmu-mir-142a, mmu-mir-6913, mmu-mir-7231, mmu-mir-6399, mmu-mir-7029, mmu-mir-6374, mmu-mir-7676-2, mmu-let-7f-2, mmu-mir-5620, mmu-mir-3069,
mmu-mir-7000, mmu-mir-3103, mmu-mir-8094, mmu-mir-6957, mmu-mir-7007, mmu-mir-7676-1, mmu-mir-7089, mmu-mir-6376, mmu-mir-7683, mmu-mir-5098, mmu-mir-8099-1, mmu-mir-5123, mmu-mir-7024, mmu-mir-6921, mmu-mir-7036b, mmu-mir-22, mmu-mir-1933, mmu-mir-30e, mmu-mir-7003, mmu-mir-103-2, mmu-mir-7042, mmu-mir-700, mmu-mir-212, mmu-mir-1931, mmu-mir-12180,
mmu-mir-7046, mmu-mir-664, mmu-mir-6975, mmu-mir-21a, mmu-mir-3086, mmu-mir-12186, mmu-mir-491, mmu-mir-7027, mmu-mir-12206, mmu-mir-7652, mmu-mir-6898, mmu-mir-92a-1, mmu-mir-7115, mmu-mir-6380, mmu-mir-223, mmu-mir-8090, mmu-mir-935, mmu-mir-3572, mmu-mir-7033, mmu-mir-3473f, mmu-mir-705, mmu-mir-6916, mmu-mir-7225, mmu-mir-1898, mmu-mir-361,
mmu-mir-106b, mmu-mir-3062, mmu-mir-144, mmu-mir-6962, mmu-mir-451a, mmu-mir-326, mmu-mir-451b, mmu-mir-7677, mmu-mir-6919, mmu-mir-203, mmu-mir-6954, mmu-mir-6952, mmu-mir-1190, mmu-mir-5046, mmu-mir-98, mmu-mir-3473e, mmu-mir-7236, mmu-mir-6922, mmu-mir-19a, mmu-mir-7084, mmu-mir-3093, mmu-mir-101c, mmu-mir-6236, mmu-mir-30c-1, mmu-mir-8097,
mmu-mir-6933, mmu-mir-6974, mmu-mir-1946b, mmu-mir-6979, mmu-mir-719, mmu-mir-6955, mmu-mir-7650, mmu-mir-6978, mmu-mir-7059, mmu-mir-12201, mmu-mir-7048, mmu-mir-652, mmu-mir-328, mmu-mir-5622, mmu-mir-20a, mmu-mir-9b-2, mmu-mir-6981, mmu-mir-677, mmu-mir-33, mmu-mir-3109, mmu-mir-7079, mmu-mir-6928, mmu-mir-6903, mmu-mir-128-1, mmu-mir-744,
mmu-mir-3620, mmu-mir-6999, mmu-mir-186, mmu-mir-486a, mmu-mir-7063, mmu-mir-9-2, mmu-mir-7687, mmu-mir-93, mmu-mir-7016, mmu-mir-7660, mmu-mir-6994, mmu-mir-1970c, mmu-mir-6244, mmu-mir-8116, mmu-mir-5114, mmu-mir-5136, mmu-mir-3965, mmu-mir-6905, mmu-mir-142b, mmu-mir-7078, mmu-mir-6948, mmu-mir-12184, mmu-mir-8093, mmu-mir-1231, mmu-mir-7051,
mmu-mir-1927, mmu-mir-7006, mmu-mir-1962, mmu-mir-8108, mmu-mir-6996, mmu-mir-8112, mmu-mir-7213, mmu-mir-146b, mmu-mir-132, mmu-mir-25

microRNA set: Gata1
